Laurin-Sandrow syndrome
Rattus norvegicus, Alliance of Genome Resources disease annotations

A dysostosis characterized by polysyndactyly of hands and/or feet, mirror image duplication of the feet, nasal defects, and loss of identity between fibula and tibia that has material basis in heterozygous inheritance of small (less than 80kb) duplications in a SHH regulatory element located in intron 5 of the LMBR1 gene on chromosome 7q36.3.

Identifier: DOID:0111350
Synonyms: duplication of fibula and ulna with absence of tibia and radius; fibula ulna duplication, tibia radius absence; Laurin-Sandrow syndrome, segmental; LSS; miccor hands and feet with nasal defects; MIP
Parent terms: is a autosomal dominant disease; is a dysostosis; is a syndrome; is a Congenital Foot Deformities; is a Ectromelia; is a Congenital Hand Deformities; is a Multiple Abnormalities
Evidence codes: IEA electronic annotation

Associated genes (1):
- Lmbr1 (limb development membrane protein 1): implicated via orthology, IEA based on LMBR1 (Hsa)
